# regulation of MAPK cascade

Organism: Mus musculus
Source: miEAA, miRPathDB GO Biological process mature

microRNAs (4):
- mmu-miR-125b-2-3p
- mmu-miR-466b-5p
- mmu-miR-466c-5p
- mmu-miR-466o-5p
